Organism: Xenopus laevis
Source: Gene Ontology annotations
Aspect: molecular function
Evidence codes: ISS sequence or structural similarity

Genes annotated directly (1):
- dhx9.L (DEAH-box helicase 9 L homeolog): enables, ISS

GO term: G-quadruplex unwinding activity
Unwinding G-quadruplex structures in nucleic acids. A G-quadruplex is a specialized structure formed in DNA/RNA when sequences rich in guanine (G) assemble into a unique four-stranded arrangement.
Identifier: GO:0160225
Synonyms: G-quadruplex resolving activity; G4 unwinding activity
Parent terms: is a catalytic activity, acting on a nucleic acid
